Organism: Homo sapiens
Source: Harmonizome dataset GO Biological Process Annotations 2025
Set type: biological process
Association: gene-biological process associations from curated gene annotations
Measurement: association by literature curation

Genes (15):
- AIRE (autoimmune regulator)
- EPHB3 (EPH receptor B3)
- FADD (Fas associated via death domain)
- FGF10 (fibroblast growth factor 10)
- FOXE1 (forkhead box E1)
- FOXI3 (forkhead box I3)
- HAND2 (heart and neural crest derivatives expressed 2)
- LOC102724023 (glutamine amidotransferase class 1 domain containing 3B)
- RIPK3 (receptor interacting serine/threonine kinase 3)
- SHH (sonic hedgehog signaling molecule)
- SIX1 (SIX homeobox 1)
- SOD1 (superoxide dismutase 1)
- TBX1 (T-box transcription factor 1)
- TGFBR1 (transforming growth factor beta receptor 1)
- ZBTB1 (zinc finger and BTB domain containing 1)

Set: thymus development
The process whose specific outcome is the progression of the thymus over time, from its formation to the mature structure. The thymus is a symmetric bi-lobed organ involved primarily in the differentiation of immature to mature T cells, with unique vascular, nervous, epithelial, and lymphoid cell components. (Gene Ontology, GO_0048538)
Link: http://amigo.geneontology.org/amigo/term/GO:0048538
